Organism: Homo sapiens
Source: Enrichr library PFOCR Pathways 2023
Set type: genes read from a pathway figure of a published paper
Resource: https://pfocr.wikipathways.org/

Genes (13):
- AK1 (adenylate kinase 1)
- IRAK1 (interleukin 1 receptor associated kinase 1)
- IRAK4 (interleukin 1 receptor associated kinase 4)
- IRF3 (interferon regulatory factor 3)
- IRF7 (interferon regulatory factor 7)
- MAK (male germ cell associated kinase)
- MYD88 (MYD88 innate immune signal transduction adaptor)
- SOCS3 (suppressor of cytokine signaling 3)
- TAB1 (TGF-beta activated kinase 1 (MAP3K7) binding protein 1)
- TBK1 (TANK binding kinase 1)
- TIRAP (TIR domain containing adaptor protein)
- TLR4 (toll like receptor 4)
- TRAF6 (TNF receptor associated factor 6)

Gene list: PMC7672575 F5
Study: PMC7672575
